# SC-583 (CREBBP)

Organism: Homo sapiens
Source: Harmonizome dataset NURSA Protein Complexes
Set type: protein complex
Association: protein-protein complex associations by identification of protein in complex recovered using IP-MS
Measurement: protein complex by immuno-precipitation followed by mass spectrometry

Genes (139):
- ACTG2 (actin gamma 2, smooth muscle)
- ACTL6A (actin like 6A)
- AHNAK (AHNAK nucleoprotein)
- API5 (apoptosis inhibitor 5)
- ARCN1 (archain 1 coat protein complex I subunit delta)
- ATP5F1B (ATP synthase F1 subunit beta)
- ATR (ATR checkpoint kinase)
- ATRIP (ATR interacting protein)
- C4A (complement C4A (Chido/Rodgers blood group))
- C4B (complement C4B (Chido/Rodgers blood group))
- CCAR2 (cell cycle and apoptosis regulator 2)
- CCT2 (chaperonin containing TCP1 subunit 2)
- CCT4 (chaperonin containing TCP1 subunit 4)
- CDK17 (cyclin dependent kinase 17)
- CEP170 (centrosomal protein 170)
- CHD8 (chromodomain helicase DNA binding protein 8)
- CMTR1 (cap methyltransferase 1)
- COPA (coat protein complex I subunit alpha)
- COPB1 (coat protein complex I subunit beta 1)
- CRBN (cereblon)
- CREBBP (CREB binding lysine acetyltransferase)
- CSF1R (colony stimulating factor 1 receptor)
- DDB1 (damage specific DNA binding protein 1)
- DDX19A (DEAD-box helicase 19A)
- DDX46 (DEAD-box helicase 46)
- DDX5 (DEAD-box helicase 5)
- DHX15 (DEAH-box helicase 15)
- DNAJA1 (DnaJ heat shock protein family (Hsp40) member A1)
- DSG1 (desmoglein 1)
- DSP (desmoplakin)
- DST (dystonin)
- EEF1A1 (eukaryotic translation elongation factor 1 alpha 1)
- EIF4A2 (eukaryotic translation initiation factor 4A2)
- ELOC (elongin C)
- EP300 (EP300 lysine acetyltransferase)
- FBXO21 (F-box protein 21)
- FHL2 (four and a half LIM domains 2)
- FLNA (filamin A)
- GATAD2B (GATA zinc finger domain containing 2B)
- GBP4 (guanylate binding protein 4)
- GCN1 (GCN1 activator of EIF2AK4)
- GEN1 (GEN1 structure-specific endonuclease)
- GTF2I (general transcription factor IIi)
- H1-10 (H1.10 linker histone)
- H1-2 (H1.2 linker histone, cluster member)
- H2AC7 (H2A clustered histone 7)
- H2BC10 (H2B clustered histone 10)
- H4C1 (H4 clustered histone 1)
- HCFC1 (host cell factor C1)
- HNRNPK (heterogeneous nuclear ribonucleoprotein K)
- HNRNPU (heterogeneous nuclear ribonucleoprotein U)
- HSP90AB1 (heat shock protein 90 alpha family class B member 1)
- HSP90B1 (heat shock protein 90 beta family member 1)
- HSPA1A (heat shock protein family A (Hsp70) member 1A)
- HSPA1B (heat shock protein family A (Hsp70) member 1B)
- HSPA1L (heat shock protein family A (Hsp70) member 1 like)
- HSPA2 (heat shock protein family A (Hsp70) member 2)
- HSPA5 (heat shock protein family A (Hsp70) member 5)
- HSPA6 (heat shock protein family A (Hsp70) member 6)
- HSPA8 (heat shock protein family A (Hsp70) member 8)
- HSPB1 (heat shock protein family B (small) member 1)
- KIF23 (kinesin family member 23)
- KIF5A (kinesin family member 5A)
- KIF5B (kinesin family member 5B)
- KLC2 (kinesin light chain 2)
- LLGL1 (LLGL scribble cell polarity complex component 1)
- LMNA (lamin A/C)
- LOC728317
- LUC7L2 (LUC7 like 2, pre-mRNA splicing factor)
- LUC7L3 (LUC7 like 3 pre-mRNA splicing factor)
- MYCBPAP (MYCBP associated protein)
- MYH9 (myosin heavy chain 9)
- NDRG1 (N-myc downstream regulated 1)
- NPM1 (nucleophosmin 1)
- NT5C3B (5'-nucleotidase, cytosolic IIIB)
- NUMA1 (nuclear mitotic apparatus protein 1)
- PACRG (parkin coregulated)
- PARD6B (par-6 family cell polarity regulator beta)
- PARP1 (poly(ADP-ribose) polymerase 1)
- PBRM1 (polybromo 1)
- PCBP1 (poly(rC) binding protein 1)
- PCBP2 (poly(rC) binding protein 2)
- PCDHGA9 (protocadherin gamma subfamily A, 9)
- PCMTD1 (protein-L-isoaspartate (D-aspartate) O-methyltransferase domain containing 1)
- PHB1 (prohibitin 1)
- PRDX2 (peroxiredoxin 2)
- PREPL (prolyl endopeptidase like)
- PRKCI (protein kinase C iota)
- PRKDC (protein kinase, DNA-activated, catalytic subunit)
- PRPF6 (pre-mRNA processing factor 6)
- PRPF8 (pre-mRNA processing factor 8)
- PSMD3 (proteasome 26S subunit, non-ATPase 3)
- PTBP1 (polypyrimidine tract binding protein 1)
- RBM39 (RNA binding motif protein 39)
- RFX7 (regulatory factor X7)
- RFXAP (regulatory factor X associated protein)
- RIF1 (replication timing regulatory factor 1)
- RPL19 (ribosomal protein L19)
- RPL7A (ribosomal protein L7a)
- RPS15A (ribosomal protein S15a)
- RPS8 (ribosomal protein S8)
- RUVBL1 (RuvB like AAA ATPase 1)
- RUVBL2 (RuvB like AAA ATPase 2)
- SEH1L (SEH1 like nucleoporin)
- SFPQ (splicing factor proline and glutamine rich)
- SLC46A3 (solute carrier family 46 member 3)
- SLC5A10 (solute carrier family 5 member 10)
- SMARCB1 (SWI/SNF related BAF chromatin remodeling complex subunit B1)
- SMARCC2 (SWI/SNF related BAF chromatin remodeling complex subunit C2)
- SMARCD1 (SWI/SNF related BAF chromatin remodeling complex subunit D1)
- SMARCE1 (SWI/SNF related BAF chromatin remodeling complex subunit E1)
- SMC3 (structural maintenance of chromosomes 3)
- SP1 (Sp1 transcription factor)
- SYNCRIP (synaptotagmin binding cytoplasmic RNA interacting protein)
- TBL1XR1 (TBL1X/Y related 1)
- TCOF1 (treacle ribosome biogenesis factor 1)
- TOP2A (DNA topoisomerase II alpha)
- TPR (translocated promoter region, nuclear basket protein)
- TRIM21 (tripartite motif containing 21)
- TRIM28 (tripartite motif containing 28)
- TRPM2 (transient receptor potential cation channel subfamily M member 2)
- TUBA1C (tubulin alpha 1c)
- TUBA3E (tubulin alpha 3e)
- TUBA4A (tubulin alpha 4a)
- TUBB (tubulin beta class I)
- TUBB2A (tubulin beta 2A class IIa)
- TUBB4B (tubulin beta 4B class IVb)
- TUBB6 (tubulin beta 6 class V)
- TXN (thioredoxin)
- U2AF2 (U2 small nuclear RNA auxiliary factor 2)
- UACA (uveal autoantigen with coiled-coil domains and ankyrin repeats)
- UBA52 (ubiquitin A-52 residue ribosomal protein fusion product 1)
- VDAC1 (voltage dependent anion channel 1)
- VIM (vimentin)
- WDHD1 (WD repeat and HMG-box DNA binding protein 1)
- XPO4 (exportin 4)
- XRCC6 (X-ray repair cross complementing 6)
- YBX1 (Y-box binding protein 1)
- ZNF833P (zinc finger protein 833, pseudogene)
